microRNA set: VAPB
Species: Homo sapiens
Database: miEAA, NPInter mature

microRNAs (55):
hsa-miR-31-3p, hsa-miR-96-3p, hsa-miR-3133, hsa-miR-369-3p, hsa-miR-412-3p, hsa-miR-7-2-3p, hsa-miR-519e-3p, hsa-miR-619-3p, hsa-miR-186-3p, hsa-miR-877-3p, hsa-miR-154-3p, hsa-miR-623, hsa-miR-6088, hsa-miR-4251, hsa-miR-487a-3p, hsa-miR-515-3p, hsa-miR-587, hsa-miR-221-3p, hsa-miR-331-3p, hsa-miR-19b-1-5p, hsa-miR-4311, hsa-miR-149-3p, hsa-miR-647, hsa-miR-4770, hsa-miR-3128,
hsa-miR-19b-2-5p, hsa-miR-367-3p, hsa-miR-2052, hsa-miR-143-3p, hsa-miR-1914-3p, hsa-miR-342-3p, hsa-miR-1321, hsa-miR-138-2-3p, hsa-miR-466, hsa-miR-297, hsa-miR-27b-3p, hsa-miR-4260, hsa-miR-4273, hsa-miR-4279, hsa-miR-193b-3p, hsa-miR-323a-3p, hsa-miR-497-3p, hsa-miR-1248, hsa-miR-3136-5p, hsa-miR-943, hsa-miR-3200-3p, hsa-miR-485-3p, hsa-miR-335-3p, hsa-miR-7-1-3p, hsa-miR-4270,
hsa-miR-339-5p, hsa-miR-513a-3p, hsa-miR-495-3p, hsa-miR-185-3p, hsa-miR-19a-3p
